# ZNF705D (zinc finger protein 705D)

Organism: Homo sapiens
Source: ChEA3 tissue library, brain
Content: genes co-expressed with the factor in samples of this tissue

Co-expressed genes (300):
TMEM256P1, OR1P1, DDX11L8, OR56A4, KRT73, RP11-359P18.1, CYP4F44P, RP11-740C1.2, CD1A, AC135999.2, FUCA1P1, FAM47DP, ZNF705EP, OR2M2, RP11-463M16.5, RP11-268I9.4, RP11-68I18.2, RP11-511P7.4, RP11-179D22.1, JKAMPP1, RP11-644F5.12, SAR1AP4, RPL23AP22, HNRNPFP1, CDX4,
RP5-979D14.1, MANSC4, MTCO1P21, CHCHD4P5, RP3-405J10.5, PWWP2AP1, RP11-342M1.7, DDX11L5, RP4-630J13.1, MTND5P22, FTLP15, KRT18P39, MEIOSIN, RP4-620E11.4, AC090625.1, CTD-2552B11.3, EIF1P5, RP11-565J7.1, RP11-185N2.1, RP4-560B9.4, RPL23AP86, ACKR5, OR2A20P, GAPDHP19, KRT8P42,
RP11-166O4.4, RP11-550I15.1, AC009518.2, RBMS2P1, SMIM24, CPA5, CRYBB2, GOLGA8Q, AC005300.5, AC018865.5, RP6-191P20.3, ETF1P1, C11orf98P1, BNIP3P39, UQCRHP3, C5orf67, HMGB3P14, RP11-144C15.1, FRG2B, MTCO1P14, RP11-367H5.8, RP11-72K17.1, RP1-130G2.1, CTB-49A3.1, AC002984.2,
PPIAP30, RP11-241F15.3, RP5-905H7.10, PHB1P12, AC004951.5, RPS15P9, ZNF705B, CBY3, GOLGA8K, RP11-375N9.2, CCNJP2, SLC43A3, RP1-308E4.1, CH17-39B16.2, SLC22A7, CACYBPP1, RP5-849L7.1, NPY5R, ATP4A, CYP51A1P3, BNIP3P9, CRIP3, RP11-712B9.6, RPL21P121, NRG4,
CASP2, USP44, CCDC169-SOHLH2, RP3-340B19.5, DCAF4, GAD1, HSPE1P27, MAPK6P3, ZNF492, RP11-126O22.9, RPS10P21, NTAN1P2, RPL7AP4, SAXO6, CTD-2135J3.4, HROB, CENPVL3, PTGFRN, RPS5P2, SNRPBP1, SF3B3, FAM197Y9, GOLGA8T, CYP2C8, OR5AW1P,
ENPP7P3, EFNA5, CNN2P7, TMEM187, IMPDH2, CTAGE11P, RP11-453D16.2, UNC93B4, AC025750.7, RP11-894J14.5, AC109829.1, GUSBP6, RPSAP13, IL19, RP11-449J3.3, CD1D, RP11-366M4.12, EIF4A2P2, BARD1, GOLGA8IP, RPL36P16, RP11-226P1.1, RP3-399J4.4, RP11-49K24.5, MTCO2P25,
HMGB3P13, ARF4P3, HOMER2P2, MAGEE2, MTND1P8, ZNF93, CTD-2207O23.12, MTND1P35, RPL7AP65, RP11-38C17.1, HSPE1P3, RP1-121G13.3, TAF9BP1, LRRC37A6P, TXNRD3, SFRP1, RP11-274B21.13, OR9A1P, EIF2S1, AASS, RP11-57B24.2, BNIP3P18, GAPDHP66, PAQR9, ZNF705G,
TMEM41B, SRMP2, AC079780.3, METTL8P1, NPM1, RPL23AP69, HEATR5A, FAM25EP, RANBP17, CRB1, RPS3, MRPL35P1, ORC3, FAAH2, HNRNPA1P58, DUX4L51, RPA2P2, RP11-85G20.2, AK3P2, HMGN2P36, TMEM39A, ADCY10, LTA4H, RP11-777F6.3, EVC2,
HNRNPA1, RP11-154P18.2, COLQ, CDCA7, COPS3, GGTLC2, CTD-2010I16.1, CYB5R2, MCRIP2P1, ZNF781, ARHGAP24, RP11-627K11.3, MFAP2, GUCA1B, RPGRIP1L, SPDYE22P, PHC1, RPSAP2, SLC20A1P1, ZIK1, FCF1P1, BTF3P6, RPA1, FCRL3, HELLS,
RP11-439A17.5, RP11-467J12.3, CBX5, CHP1, AC010904.1, PPP1R11P2, BDH2, TXNDC12, RP11-220I1.4, RP11-30B1.1, RP11-468E2.1, SLC38A4, RP11-346C16.1, MRPL30P1, RBBP4P1, PFN1P9, TFAM, POM121L2, TSG101, ZNF620, OR2A9P, FARS2, CBR4, NRIP3, SNRPFP1,
RP11-767C4.1, PAN3, AC005017.2, PABPC1P1, CLNS1A, RP11-144C15.2, CTNNBL1, AC007325.1, ALG11, OR2J1, SEPHS1P1, SLC2A12, TUBA3E, ADAMTS20, RP11-139F4.2, OR7E103P, DYNLT3P2, DENND5A, RP11-271C24.3, RP11-79L9.2, RPL5, ZNF564, OR4A6P, RP11-313I2.10, ZNF121,
NARS2, OR11Q1P, OR2B3, RPL15, OR4A12P, ZKSCAN3, RP11-521F1.1, DHX36, PCDHGA2, ZNF773, RP11-589F4.2, BOLL, UTY, RP11-974F13.5, RPL37P10, TIGD4, PIWIL4, CXorf65, MTND6P8, AC018717.2, ANGPTL1, ENO1P3, RP11-115C21.4, RP1-60G11.1, RPS3AP3
